Organism: Drosophila melanogaster
Source: FlyBase gene groups

Members (4):
- Acf (ATP-dependent chromatin assembly factor large subunit)
- Chrac-14
- Chrac-16
- Iswi (Imitation SWI)

Gene group: Chromatin accessibility complex (CHRAC)
Identifier: FBgg0000299
Parent terms: subgroup of Iswi complexes (ISWI)
